Phenotype: Quotidian fever
Species: Homo sapiens
Database: Human Phenotype Ontology gene annotations
Description: Fever that occurs at daily intervals.
Identifier: HP:0033087
Parent terms: is a Periodic fever

Genes with this phenotype in their diseases (1):
- LACC1 (laccase domain multifunctional purine nucleosidase 1): juvenile arthritis due to defect in LACC1 (OMIM:618795, 13/13)
